Organism: Mus musculus
Source: miEAA, NPInter mature

microRNAs (25):
- mmu-miR-344e-3p
- mmu-miR-410-3p
- mmu-miR-374c-5p
- mmu-miR-497a-5p
- mmu-miR-1192
- mmu-miR-1962
- mmu-miR-344d-3p
- mmu-miR-423-3p
- mmu-miR-6349
- mmu-miR-5124b
- mmu-miR-6413
- mmu-miR-196b-5p
- mmu-miR-6921-5p
- mmu-miR-340-5p
- mmu-miR-489-3p
- mmu-miR-485-5p
- mmu-miR-211-5p
- mmu-miR-10a-5p
- mmu-miR-10b-5p
- mmu-miR-204-5p
- mmu-miR-499-5p
- mmu-miR-425-5p
- mmu-miR-187-3p
- mmu-miR-7670-3p
- mmu-miR-142a-3p

microRNA set: NONMMUG013936
